PXDC1 (Homo sapiens): relations recorded in curated interaction databases

PXDC1 interacts with APBA1 (BioGRID) [PMID 33961781]; CASK (IntAct/BioGRID) [PMID 32707033]; ELAVL1 (BioGRID) [PMID 19322201]; LIN7A (IntAct/BioGRID) [PMID 24366813]; LIN7B (BioGRID) [PMID 33961781]; LIN7C (IntAct/BioGRID) [PMID 26186194, 28514442, 33961781]; RABGAP1L (IntAct/BioGRID) [PMID 28514442, 33961781].